Phenotype: chronological lifespan: decreased (hydrogen sulfide)
Species: Saccharomyces cerevisiae S288C
Database: Saccharomyces Genome Database phenotype annotations
Parent terms: is a chronological lifespan: decreased

Genes whose perturbation gives this phenotype (1):
- YPK2 (putative protein kinase YPK2): null, classical genetics, late growth stage, chronological lifespan extension observed in late growth stage wt cells treated with hydrogen sulfid PMID:33744847
